microRNA set: GO0018024 histone lysine n methyltransferase activity
Species: Homo sapiens
Database: miEAA, miRWalk GO mature

microRNAs (74):
- hsa-miR-877-5p
- hsa-miR-331-3p
- hsa-miR-339-5p
- hsa-miR-186-5p
- hsa-miR-199a-5p
- hsa-miR-375-3p
- hsa-miR-27a-3p
- hsa-miR-98-5p
- hsa-miR-615-3p
- hsa-miR-125b-5p
- hsa-miR-16-5p
- hsa-miR-93-5p
- hsa-miR-27b-3p
- hsa-miR-155-5p
- hsa-miR-28-5p
- hsa-miR-21-5p
- hsa-miR-26a-5p
- hsa-miR-222-3p
- hsa-miR-106b-3p
- hsa-miR-217-5p
- hsa-miR-324-3p
- hsa-miR-15b-5p
- hsa-miR-92b-3p
- hsa-miR-324-5p
- hsa-miR-30d-5p
- hsa-miR-193b-3p
- hsa-miR-361-5p
- hsa-miR-30e-5p
- hsa-miR-152-3p
- hsa-miR-502-5p
- hsa-miR-9-5p
- hsa-miR-138-5p
- hsa-miR-192-5p
- hsa-miR-30c-5p
- hsa-miR-106b-5p
- hsa-miR-1260b
- hsa-miR-127-3p
- hsa-miR-101-3p
- hsa-miR-760
- hsa-miR-130b-3p
- hsa-miR-320a-3p
- hsa-miR-7-5p
- hsa-miR-185-5p
- hsa-miR-196b-5p
- hsa-miR-766-3p
- hsa-let-7a-5p
- hsa-miR-625-5p
- hsa-miR-215-5p
- hsa-miR-484
- hsa-miR-151a-3p
- hsa-miR-10b-5p
- hsa-miR-301a-3p
- hsa-miR-21-3p
- hsa-miR-590-3p
- hsa-miR-214-3p
- hsa-miR-103a-3p
- hsa-miR-1-3p
- hsa-let-7c-5p
- hsa-miR-25-3p
- hsa-miR-296-3p
- hsa-miR-19b-3p
- hsa-miR-18a-3p
- hsa-miR-128-3p
- hsa-miR-32-5p
- hsa-miR-92a-3p
- hsa-miR-124-3p
- hsa-miR-423-3p
- hsa-miR-34a-5p
- hsa-miR-320b
- hsa-miR-744-5p
- hsa-miR-1229-3p
- hsa-miR-877-3p
- hsa-miR-17-5p
- hsa-miR-1224-3p
